microRNA set: chrX 3683919 3684588
Species: Rattus norvegicus
Database: miEAA, miRBase Cluster precursor

microRNAs (2):
- rno-mir-221
- rno-mir-222
